Organism: Candida tropicalis MYA-3404
Source: Gene Ontology annotations
Aspect: molecular function
Evidence codes: IEA electronic annotation

Genes annotated directly (1):
- CTRG_04682 (L-aminoadipate-semialdehyde dehydrogenase large subunit): enables, IEA

GO term: phosphopantetheine binding
Binding to phosphopantetheine, the vitamin pantetheine 4'-(dihydrogen phosphate).
Identifier: GO:0031177
Parent terms: is a vitamin binding; is a anion binding; is a modified amino acid binding; is a sulfur compound binding
